# Quinidine

Organism: Homo sapiens
Source: Harmonizome dataset CTD Gene-Chemical Interactions
Set type: chemical
Association: gene-chemical associations by manual literature curation
Measurement: association by literature curation

A cinchona alkaloid consisting of cinchonine with the hydrogen at the 6-position of the quinoline ring substituted by methoxy. (Chemical Entities of Biological Interest Ontology, CHEBI_28593)

Genes (28):
ABCB1, ADRA1A, ADRA1B, ADRA1D, CAT, CDKN1A, CYP1A1, CYP1A2, CYP1B1, CYP2C19, CYP2C9, CYP2D6, CYP2E1, CYP3A4, GSTM1, GSTP1, IGF1, KCNH1, KCNH2, KCNK1, KCNK18, KCNK9, SCN5A, SLC22A1, SLC22A2,
SLC22A3, SLC47A1, TNFRSF8

Link: http://ctdbase.org/detail.go?type=chem&acc=D011802
